REVEFENACIN
Homo sapiens, DGIdb

Targets (5):
- CHRM1 (cholinergic receptor muscarinic 1): inhibitor; GuideToPharmacology
- CHRM2 (cholinergic receptor muscarinic 2): inhibitor; GuideToPharmacology
- CHRM3 (cholinergic receptor muscarinic 3): inhibitor; ChEMBL, GuideToPharmacology
- CHRM4 (cholinergic receptor muscarinic 4): inhibitor; GuideToPharmacology
- CHRM5 (cholinergic receptor muscarinic 5): inhibitor; GuideToPharmacology
